Curated Gene Ontology annotations of one organism
Evidence codes: EXP inferred from experiment; ISS sequence or structural similarity

host cell cytoplasm (cellular component, GO:0030430)
- gag (Gag polyprotein): located in, ISS
- pol (Gag-Pol polyprotein): located in, ISS

host cell late endosome membrane (cellular component, GO:0044185)
- pol: located in, ISS

host cell plasma membrane (cellular component, GO:0020002)
- gag: located in, EXP PMID:14617360
- pol: located in, ISS
- P0DOH0 (Glyco-Gag protein): located in, ISS

Organism: Friend murine leukemia virus (ISOLATE 57)
